Hypernatremia
Homo sapiens, Human Phenotype Ontology gene annotations

The concentration of sodium in the blood circulation is above the upper limit of normal.

Identifier: HP:0003228
Synonyms: Elevated sodium(1+) concentration; Elevated sodium(1+) level; Elevated sodium(1+) level in blood; High blood sodium levels; Increased sodium(1+) concentration; Increased sodium(1+) level
Parent terms: is a Abnormal circulating sodium concentration

Genes with this phenotype in their diseases (11):
- AQP2 (aquaporin 2): Arginine vasopressin resistance (ORPHA:223, very frequent); diabetes insipidus, nephrogenic, autosomal (OMIM:125800, 3/3)
- ARNT2 (aryl hydrocarbon receptor nuclear translocator 2): Webb-Dattani syndrome (OMIM:615926, 6/6)
- AVPR2 (arginine vasopressin receptor 2): Arginine vasopressin resistance (ORPHA:223, very frequent); diabetes insipidus, nephrogenic, X-linked (OMIM:304800)
- CA5A (carbonic anhydrase 5A): hyperammonemic encephalopathy due to carbonic anhydrase VA deficiency (OMIM:615751, 1/4)
- CRELD1 (CRELD disulfide isomerase 1): Jeffries-Lakhani neurodevelopmental syndrome (OMIM:620771, 1/18)
- DSG1 (desmoglein 1): severe dermatitis-multiple allergies-metabolic wasting syndrome (OMIM:615508, 3/3)
- FGFR1 (fibroblast growth factor receptor 1): Hartsfield-Bixler-Demyer syndrome (OMIM:615465)
- GCSH (glycine cleavage system protein H): multiple mitochondrial dysfunctions syndrome 7 (OMIM:620423, 1/2)
- SLC5A1 (solute carrier family 5 member 1): Glucose-galactose malabsorption (ORPHA:35710, frequent)
- SPINK5 (serine peptidase inhibitor Kazal type 5): Netherton syndrome (OMIM:256500, 5/7)
- SYK (spleen associated tyrosine kinase): immunodeficiency 82 with systemic inflammation (OMIM:619381, 1/6)
